serine-type endopeptidase activity
Sus scrofa, Gene Ontology annotations

Catalysis of the hydrolysis of internal, alpha-peptide bonds in a polypeptide chain by a catalytic mechanism that involves a catalytic triad consisting of a serine nucleophile that is activated by a proton relay involving an acidic residue (e.g. aspartate or glutamate) and a basic residue (usually histidine).

Identifier: GO:0004252
Parent terms: is a endopeptidase activity; is a serine-type peptidase activity
Aspect: molecular function
Evidence codes: EXP inferred from experiment; IBA biological aspect of ancestor; IDA direct assay; IEA electronic annotation; ISS sequence or structural similarity

Genes annotated directly (14):
- PCSK2 (proprotein convertase subtilisin/kexin type 2): enables, IEA; ISS; IBA
- F7 (coagulation factor VII): contributes to, IEA | enables, IEA; IBA
- PRRG4 (proline rich and Gla domain 4): enables, IBA
- ACR (acrosin): enables, IEA; IBA; ISS
- LOC100521743 (cubilin-like): enables, IBA
- CELA1 (chymotrypsin like elastase 1): enables, EXP PMID:5415108; IEA; IBA; ISS
- P00761: enables, IDA PMID:25038658; IEA; IBA
- PRRG1 (proline rich and Gla domain 1): enables, IBA
- CFB (complement factor B): enables, IEA; ISS
- CFD (complement factor D): enables, IEA; ISS; IBA
- F3 (coagulation factor III, tissue factor): contributes to, IEA
- PROC (protein C, inactivator of coagulation factors Va and VIIIa): enables, IEA; IBA; ISS
- CELA2 (chymotrypsin like elastase 2): enables, IEA; ISS; IBA
- CTSH (cathepsin H): enables, ISS; IEA

Genes annotated directly: enables, IEA; IBA (81):
RHBDD3, A0A287AEX0, KLK13, TMPRSS3, MASP2, P00752, C1S, LOC100154047, PCSK4, PCSK6, GZMM, KLK5, HP, PCSK7, MBTPS1, F1SGR9, PCSK1, CTRB2, RHBDL3, PRSS56, CTRC, LOC100621820, RHBDL2, PCSK9, HTRA2,
RHBDD1, KLK8, F1SGS2, KLK1, PRSS2, ELANE, KLK7, TYSND1, F12, C1R, PLAT, F9, GZMB, KLK10, KLK15, HABP2, PRSS58, I3LDA9, I3L7Z2, F2, PRSS55, LOC100302368, F1SRS1, OVCH2, PARL,
GZMA, CLPP, A0A8W4FG22, RHBDL1, LOC110261434, HGFAC, CTRL, AZU1, I3LP35, KLK6, C1RL, HTRA3, MASP1, PRSS57, PLAU, F10, APEH, KLK11, PRSS33, KLK9, PRSS12, PRSS53, LOC100739735, LOC396700, TMPRSS15,
KLK12, FURIN, HTRA1, KLK14, PRTN3, PRSS54

Genes annotated directly: enables, IEA (68):
- TMPRSS2 (transmembrane serine protease 2)
- TMPRSS7 (transmembrane serine protease 7)
- A0A5G2QY36
- TMPRSS12 (transmembrane serine protease 12)
- IMMP1L (inner mitochondrial membrane peptidase subunit 1)
- CORIN (corin, serine peptidase)
- PRSS8 (serine protease 8)
- LONP1 (lon peptidase 1, mitochondrial)
- PRSS35 (serine protease 35)
- GZMK (granzyme K)
- TMPRSS9 (transmembrane serine protease 9)
- CFI (complement factor I)
- PRSS21 (serine protease 21)
- LTF (lactotransferrin)
- KLKB1 (kallikrein B1)
- PAMR1 (peptidase domain containing associated with muscle regeneration 1)
- TMPRSS11D (transmembrane serine protease 11D)
- PRSS51 (serine protease 51)
- PRSS36 (serine protease 36)
- PRSS22 (serine protease 22)
- F1RJP7
- PREPL (prolyl endopeptidase like)
- CTSC (cathepsin C)
- PCSK5 (proprotein convertase subtilisin/kexin type 5)
- MMP8 (matrix metallopeptidase 8)
- PRSS27 (serine protease 27)
- FAP (fibroblast activation protein alpha)
- PRSS23 (serine protease 23)
- GZMH (granzyme H)
- LOC110259104 (putative serine protease 47)
- TMPRSS11A (transmembrane serine protease 11A)
- TPP1 (tripeptidyl peptidase 1)
- ST14 (ST14 transmembrane serine protease matriptase)
- TMPRSS11F (transmembrane serine protease 11F)
- KLK4 (kallikrein related peptidase 4)
- MCT7 (tryptase)
- C2 (complement C2)
- HPN (hepsin)
- LOC100515578
- HTRA4 (HtrA serine peptidase 4)
- A0A4X1TFD6
- PREP (prolyl endopeptidase)
- PRSS48 (serine protease 48)
- TMPRSS5 (transmembrane serine protease 5)
- LOC100515176
- A0A8W4FFP4
- TMPRSS11E (transmembrane serine protease 11E)
- A0A287AJ12
- F1SNW5
- A0A8D0IXJ1
- PLG (plasminogen)
- SEC11A (SEC11 homolog A, signal peptidase complex subunit)
- TMPRSS13 (transmembrane serine protease 13)
- LOC110256121 (tryptase gamma)
- LONP2 (lon peptidase 2, peroxisomal)
- SEC11C (SEC11 homolog C, signal peptidase complex subunit)
- TMPRSS11B (transmembrane serine protease 11B)
- TPP2 (tripeptidyl peptidase 2)
- OVCH1 (ovochymase 1)
- TBL3 (transducin beta like 3)
- F11 (coagulation factor XI)
- TMPRSS4 (transmembrane serine protease 4)
- TMPRSS6 (transmembrane serine protease 6)
- RHBDD2 (rhomboid domain containing 2)
- DPP4 (dipeptidyl peptidase 4)
- IMMP2L (inner mitochondrial membrane peptidase subunit 2)
- PRSS50 (serine protease 50)
- F1RUS4

Shown not to apply (3):
- PRSS37 (serine protease 37): enables, IBA
- RHBDF1 (rhomboid 5 homolog 1): enables, IBA
- RHBDF2 (rhomboid 5 homolog 2): enables, IBA
